# Nisoldipine Action Pathway

Organism: Mus musculus
Source: PathWhiz, Enrichment Map gene sets
Note: members projected from human orthologs

Genes (40):
Abcc8, Abcc9, Adrb1, Atp1a1, Atp1a2, Atp1a3, Atp1b1, Atp1b2, Atp1b3, Atp2a2, Cacna1c, Cacna1g, Cacna1h, Cacna2d2, Cacnb1, Chrm2, Dlg1, Hcn4, Kcna5, Kcnd3, Kcne1, Kcne2, Kcnh2, Kcnj11, Kcnj2,
Kcnj3, Kcnj4, Kcnj5, Kcnj8, Kcnk1, Kcnq1, Prkaca, Prkar1a, Ryr2, Scn5a, Slc8a1, Snta1, Sntb1, Sntb2, Tpm2

Identifier: PW000396
